Organism: Homo sapiens
Source: GTRD 20.06 (part 3 of 6)
Method: at least one ChIP-seq meta-cluster of the factor in the promoter, -1000 to +100 bp from the transcription start site

Bound genes, continued:
ZFYVE19, LHX3, SP3, TSR2, DNAJB6P8, EFHC1, POLK, ANKRD46, RPSAP31, AC009309.1, MYO15A, PPAT, LINC01844, SEL1L2, HIPK3, SEPTIN10, SEC11C, AC110769.2, DOHH, MIR762, CLPTM1L, BDP1, ICE2, ENSG00000260148, TRIM35,
RPLP2, MIR101-1, ENSG00000278967, FAM187A, AP001062.2, SIRT6, CNTN1, PEF1, MEX3D, PARD6A, SCARB2, DHX57, SMC1A, LOC124900557, EIF2S3, SUPT6H, PLD2, SART3, GMPPA, ATP5MC1, RALGAPA1, CCDC117, NOC4L, MRFAP1L1, RNF122,
ENSG00000234233, WDR35-DT, IGF1R, CHP1, ENSG00000224043, CFAP61, FOXC1, PTPN13, DKFZP434A062, RCL1, ACKR2, SLF1, ENSG00000227492, IQANK1, CDNF, ZNF45, WDHD1, LIN7A, NIFKP4, ENSG00000267395, CRAMP1, RLIM, ENSG00000282827, TSPAN9, SUOX,
TBL1X, RUNDC1, BCL2L2, PAPOLA, POLR2F, NINJ1, IFI27L1, GRK5, HERC4, C16orf86, PITPNB, ELOVL2, ZSCAN21, AC002094.4, MRPL32, ENSA, WDR3, ANKHD1-EIF4EBP3, SIRT2, ENSG00000227671, NKIRAS1, TMEM231, SDR42E2, ZNF791, ENSG00000260914,
C6orf62, MLPH, PPP4R4, ENSG00000249773, ZC3H4, PPCS, NPHP3-ACAD11, WDR31, SSBP3, FBXO24, HNF1A, IFTAP, POLL, GRIN2B, AC003982.1, METTL17, USP32, CTSA, PGS1, AC016907.2, CAPS2, NDP-AS1, PAIP2B, ATOSB, RGMB,
LYPLA2, ACY1, RPL36, ESD, ANKRD62, WDR5, KCNIP2, SYNPR, LRIG2, SNX32, H3C8, AC018521.2, ENSG00000269237, TMSB4XP4, EPS8L1, ATP2A2, ACAD11, PAF1, MT-ND2, MTFMT, GRPEL2, LINC02123, AATBC, ENSG00000145979, SUMO2,
PRRC2C, AL445307.1, SRCAP, PPP2R5A, FAM222A, AL021878.2, MIR3928, MIR4754, AC008655.2, FEN1, AP001107.2, ZFP30, SORL1, IL17RA, ENSG00000232736, KCNK4-CATSPERZ, ENSG00000249378, CES2, MCRIP2, ENSG00000251552, TCHP, AL390786.1, WNT3, TRMT11, ZNF354C,
VCPIP1, EEF1A1P20, ENSG00000257953, NOSTRIN, SLC2A4RG, ISY1-RAB43, MAPK1, IMPA1, UGGT1, ENSG00000267986, AC074032.1, CUL7, MAGEF1, ENSG00000263627, NPTX1, ADGRB2, MTX1, NCAM1-AS2, GNPTG, MGAT5, LHFPL4, LRRC42, UTS2B, TSNARE1, VPS37D,
VIRMA-DT, METAP1, NUTM2A-AS1, C2CD2L, EBP, MGST2, ENSG00000228065, ENSG00000264187, AC100821.2, GEN1, USP22, BTK, TM2D3, SIK3, ZNF512, CRHR1, FAABTP, HOXC10, ENSG00000255234, PRKACA, OXNAD1, ATG16L2, MRPL27, FAH, ENSG00000224505,
ARFGEF1, HDAC5, KCNQ1OT1, AC069213.1, PTRH1, BAG6, BRMS1L, ENSG00000242337, STX8, EIF2B5, ENSG00000280381, ENSG00000280040, CPSF1, CLASRP, ENSG00000178130, ZNG1A, DNAJC9-AS1, ZC3H8, MYL6, KCTD14, SRD5A3-AS1, SLC11A1, AL512380.2, LMLN, ENSG00000230641,
DOCK10, MDGA2, ZFYVE16, PPP1R42, PDCD4, ENTPD1-AS1, NEK2-DT, OXA1L-DT, ASXL2, SMG7, RPL31P62, ALS2CL, H2AZ1, CCNE1, IFI6, KLF13, SLC66A1, RNU2-17P, APC2, JPT1, CD2BP2, HDAC11-AS1, HOXB7, TMEM250, AC067930.1,
AC079031.1, SKIC3, ASCC3, DLEU2, GTF3A, LOC124900375, LOC105372480, SLC60A2, UBA1, MIR4740, AFG3L2, FANCB, APEX2, TGFBRAP1, ENSG00000281873, GTF3C2-AS2, KRTAP6-2, IFNA13, RN7SL488P, PKNOX2-AS1, ENSG00000126861, ASB1, ENSG00000233575, ENSG00000280035, CTBP1,
SDAD1, SORT1, LIX1L-AS1, CCN6, TMPPE, PGRMC1, AC016993.1, ARMCX6, PIAS1, C16orf95-DT, ENSG00000279925, PAK4, RWDD2A, IGSF9B, GAPVD1, FAM221B, CSNK2A2, DNAJB11, RPL27, IGFN1, MEIS3, VWCE, SLC4A4, ENSG00000236021, G3BP2,
DUSP6, ISCA2, ANP32E, STARD4, NEDD4L, ENSG00000145391, SLC41A3, LINC00863, EIF3I, ABLIM1, TTPAL, TXN2, HMGA2, CGGBP1, TNRC18, SLC9C2, CLIC1, SEZ6L2, RCN1, MARCHF7, ENSG00000256098, CYB5R4, BUB1, ITGB1-DT, TSPAN12,
COA6-AS1, AC004257.1, CRAT, ENSG00000255136, IGSF11-AS1, GOLGA7, MADCAM1, TPMT, MARVELD1, AL772202.1, SLC37A1, ZNF532, NDUFV2-AS1, H2AC6, SKA2, NUSAP1, RN7SKP80, RWDD3-DT, DNAAF8, TXNDC16, MIR3613, RAB34, ZNF713, ERP44, CASTOR3P,
MRPL42, PNKD, NR2C1, MIA3, ZBTB26, RERG, PKD2, HNRNPH3, KIN, SCLY, SMYD4, CNNM1, ENSG00000230690, ITGAL, FGD5-AS1, NOL12, ROR2, NDFIP2-AS1, PRDX5, SNRPA1, RUSF1, DUS2, GPX3, SVIL, HLTF-AS1,
NOS1AP, HMGB2, ENSG00000279799, NDEL1, ANKRD54, SAP30L, CENPM, ENSG00000242242, INHBA, ZNF436, EGLN2, CNOT1, ENSG00000235370, GPLD1, SLC60A2-DT, STK35, GNAL, CHCHD3, BOLA3-DT, STAT4, ENSG00000214145, ZNF112, GINS2, VWA5A, TDRKH,
ZNF33A, BTN2A3P, ENSG00000260519, SLC35E2B, MTREX, BCCIP, RXFP4, ENSG00000225880, HTR4, GPC6, FASTKD3, BLOC1S5, ENSG00000262651, MYCBP2-AS1, ENSG00000250666, ENSG00000257379, CRNKL1, MMADHC, SLC2A1-DT, KBTBD11-AS1, GKAP1, ENSG00000267334, RAB6A, SRFBP1, KCNIP4,
ENSG00000148362, WTIP, FAM78A, FKBP8, DIS3L2, ZKSCAN5, USP51, AK1, BECN1, TIMM13, SNX8, DSCC1, LOC107986768, RNU1-132P, MMP24OS, NME1, THUMPD2, REEP4, SSBP4, PHF14, SSTR2, INTS11, CDC45, CRYBG1, SLC30A4,
SEMA4D, MATR3, SNIP1, NELFA, KMT2D, USP17L24, BICRA, ACOT6, OSER1-DT, UBE2F-SCLY, ATP9B, HILPDA, ZCCHC17, CCDC171, MFSD6, RPAIN, ADGRL2, DACH1, HAGHL, CENPA, SRSF12, MT-ND6, KLHL29, AHNAK, AC005972.3,
PIGX, HNRNPDL, CSTPP1, ACSL4, WNT10B, LOC124904642, TSC2, MT-TS2, ZSCAN12, GOPC, ENSG00000253618, RHEBL1, PLSCR1, NUP160, ENSG00000236514, BBLN, ABHD5, CABP1, LMO4, LINC01876, TTC14, DLGAP4, VGLL3, B3GAT1-DT, KBTBD7,
IWS1, RNU6-1276P, ARLNC1, GPR85, EPS8, TSKU-AS1, AC074011.1, PROS1, MIR3678, OLMALINC, SMG1P1, TRIM27, ENSG00000233990, TMEM11-DT, PRKACB, ZNF18, DDX19B, MEIS1-AS2, TMX2-CTNND1, BUB3, CCDC186, AL732314.6, CD248, PIGA, ENSG00000268750,
GMFG, CYB561D2, SNORA40B, SOX12, TEKT3, ENSG00000281010, ENSG00000282995, HCG15, RRN3P1, AC011465.1, AC245884.10, MIR3665, MELTF-AS1, DYNLT4, FAM8A1, AP005271.1, SLC25A11, ENSG00000273432, JAKMIP2, CCDC86, RUSF1-DT, ATP1A2, TMEM82, NDUFV2, SMG1,
GFUS, ENSG00000246448, CCDC7, LOC101927609, AL358790.1, ENSG00000282836, CSPG4, HIF1AN, RHOXF1P1, ENSG00000244573, ADGRE3, EEF1B2, MIR6720, PAXBP1, MICAL3, AC008567.2, ARSA, TMEM109, ALG8, QTRT2, SEPTIN7P2, SLC7A6OS, LOC124902596, OXR1, LDB2,
LEF1, TMEM191A, TYRP1, ENSG00000282943, DNAJC24, AL390066.1, RNF113A, MIR378D2HG, SNORA84, RNU6-1, POFUT4, ENSG00000254427, HSPA14, AC068389.1, ENSG00000279996, MTERF1, FAM193A, MLEC, MIR4521, C17orf75, YTHDF2, MRPS28, AC099520.2, INO80B-WBP1, AC125494.1,
DIAPH1, BEX3, PBX3, DIXDC1, MTHFD1L, MIS12, ATP6V0D1-DT, ZNF444, IGF2BP3, COL2A1, LZTS3, ENSG00000223508, PRRC2A, RPSAP25, AC092171.4, SLC39A9, UPF3A, TUBA4A, RPL17, XPNPEP3, LINC00680, FAM86EP, FRRS1, AC104564.3, STIM1-AS1,
AC009093.2, PCDHGA3, ZNF621, TIGD5, COX5B, GARS1, ENSG00000215094, HDAC4-AS1, LHX6, ADGRA3P1, ENSG00000231170, AUH, JTB, UGT2A3, ZKSCAN2-DT, MPZ, IRAG1-AS1, NES, ITFG1, SDHAF1, TTC23, MDM4, SNORD58B, ENSG00000260729, CST9,
ARRDC3-AS1, SPEN-AS1, CASC11, EXD1, CSPG4P12, AC073263.2, ENSG00000265451, FAM86B1, ASL, CSNK1G1, DLX4, BSG, MRPS21, WDR24, NDUFAF8, IKZF4, RFT1, FEM1C, CEBPA, FZD4-DT, NUP133, RTL10, TONSL, FGFR2, ZCCHC4,
LPAR6, MIR3936HG, DPPA5, FIG4, LIME1, TRIP4, GATM, LOC100996437, NDUFA10, AC001226.1, TELO2, SCAND3-AS1, GEMIN7, ZFAND5, ENSG00000283143, SLC37A4, BOLA2B, ENSG00000224815, LAMTOR3, ACADSB, TTC14-DT, TAF11, NBPF19, UCP2, ENSG00000233275,
AC096536.2, ESAM, GAN, DNAJC27, ALG3, SRPRA, GOLGA6L22, RNU6-944P, RGS20, COPZ1, CHRNA3, AL160408.2, SCAMP4, DCAF1, SDK1, LINC02142, SPPL2A, USP17L10, CXXC1, KIF20B, XPO6, PARP3, CSRP2, REPS2, ARHGAP44,
RPP38, VPS25, YAF2, MIR7155, EXO5, AC096736.2, MANEA, EMC4, KAT8, PPP1R13L, VPS35L, ENSG00000243915, LYRM9, STXBP1, GPBP1L1, PRDM8, UCHL5, PEX10, SHLD3, MINDY2, EIF5A, FANCI, CDKN2C, ENSG00000267261, FCF1,
ENSG00000232362, GGA3, PAPOLG, ENSG00000251298, ATXN2L, ZNF223, RHOC, HM13, FAM20C, POMP, AC110285.4, STRAP, LENG1, GDI2, MYO18A, WRN, ACBD3, GOSR2, LTBP2, LOC391711, MRFAP1L2, RPF1, CGRRF1, JUN, ENSG00000197536,
CES4A, FAM86B2, SOX11, AHCY, AP2S1, RPS27L, RNU5F-2P, MLLT6, NFYB, TMTC4, ORC4, CSNK2B, WDR26, ARID2, ENSG00000251279, H4C12, ENSG00000276690, CAMKV, TTLL9, COPS6, FAM185A, EIF2A, BIRC6, CCDC196, PRPF8,
TRIM33, ZZZ3, AC006435.1, SLC25A37, ZFHX4-AS1, RCC1, NUP58, NFASC, RPS8, CTBS, SORBS2, EOMES, ENSG00000254013, ZRANB2, YWHAQ, DCUN1D2, VIM, OXSR1, C6orf120, CYFIP2, PACRG, EFL1, FILIP1, STXBP6, VPS36,
EP400, MTARC1, H2BC10, MED23, AC002456.1, RPL14, CNST, ST3GAL5, NOCT, ENSG00000224235, PUS10, SNORA80D, PIGQ, HERC6, DDX55, CYP51A1, TP53I11, LINC02482, ARHGEF28, PEX11B, CHRD, AC004052.1, ESR2, MEGF10, ENSG00000268107,
RFX1, TOMM5, CRIM1-DT, ATP2A1, ENSG00000265936, CDH9, DNAJC2, BAG3, ATF2, NOL11, FAM86HP, PANK1-AS1, ZNF346, ENSG00000280161, ZNHIT2, RPP25L, ENSG00000258934, TNFSF9, ENSG00000235214, FBH1, SNORD48, LINC01779, CBFB, ELAVL4, MXRA7,
R3HDM1, OSGEPL1-AS1, CACNG2, TRIB2, SLC25A46, DHRS4L1, PPDPF, RILPL2, DCAF6, LINC02269, SYT10, ZNF367, SOCS6, MIR3913-1, INPP4A, AK3, PUDP, SNHG21, AKTIP, RGS2, DRC9, MED14, SCO2, LRRC74B, ELK3,
HOXA9, AC011445.2, BBX, LAMC1, ATP13A2, APLF, AC005486.1, AP000769.2, MMRN1, MIR6781, DOCK7, RALBP1, TMED3, AC019131.1, RNF168, ENSG00000200084, WWTR1-AS1, ENSG00000259132, RCSD1, TMEM65, KATNBL1, ENSG00000217331, SNORD28, LOC105379109, ENSG00000252850,
AL513211.1, CKMT2-AS1, DKKL1, IGFL4, LGR4, DCP2, POLDIP2, SMCR8, ENSG00000250061, EPCAM, FAM217B, ENSG00000283265, AF279873.3, GRIN2A, MYLK, PEX1, MIR4710, UBE3D, MIR4435-2HG, MLST8, DNAJC3-DT, AC002470.1, PRAMEF31P, PRR3, CREG1,
IFT140, ZSCAN2, SMIM26, OPRK1, SOAT2, MED16, GOLGA4, ENSG00000272822, PLXNA2, GLYATL1, TOR3A, ZNF581, SHANK2, ZDHHC20, ACLY, ENSG00000255182, CACNA2D3, LINC02076, ENSG00000269138, CILP2, QSOX2, CYP4V2, VEGFA, RARG, ENSG00000255864,
AL133492.1, NCOA7, CFAP206, LINC02728, PSMC3, AIM2, EPOR, AP000347.2, YAP1-DT, GTF2IP12, ENSG00000253395, NOVA1, PPP4R3B-DT, RNASEH2A, LVRN, MIR22HG, KIAA1143, STT3A-AS1, FZD7, APBA1, ENSG00000269054, QDPR, PPP1R7, AC006238.1, ENSG00000279362,
ATF3, PAXIP1-DT, PIK3AP1, UNC13A, NR2F6, AMOTL1, MIEF1, MIR4482, HEY2-AS1, FAM222B, CFDP1, TSSK3, MAPRE3-AS1, SLC2A1, KLRC1, ICMT, SOWAHD, CPNE2, BICD2, ZNF684, LARGE1, AL592431.1, WDR73, SIRT5, AC090115.1,
NEUROD4, MIR3671, NRSN2, AGAP1-IT1, AC007493.2, SPINT2, LDOC1, AC078846.1, SEC61G, BMS1P10, SLC35F5, LRATD1, H1-4, NOL4, DCAF8, TUBGCP5, ENSG00000224556, NFIB-AS1, ZNF280D, DOCK2, CPEB3, AQR, NCR3LG1, NDUFA7, LOC124903667,
SNHG12, PECR, MGST1, MIR1243, SMO, SCARF2, UBXN11, PCCB, MS4A18, GNRH2, LINC01391, MARK2, PIK3R1, IGHV3-32, MEF2A, AL138799.2, MEGF8, SNRPG, ENSG00000227711, TM7SF3, AC012467.1, ENSG00000112541, DNAJA4, COX10, USP7,
LOC100506551, ENSG00000279114, ENSG00000225806, LSM2, KDM3A, ZIC3, MID1IP1, ENSG00000228322, HDAC4, CAPZB, NT5C3A, ZNF280B, WDR43, SHOX2, ENSG00000271853, AC063919.1, IFT52, PQBP1, MIR210HG, PIN4, AC009041.1, AC106028.2, ENSG00000156273, PLCXD2, AL158835.2,
SUCLA2-AS1, PTPN1, ENSG00000224467, CKAP2-DT, GNG3, NID2, EHBP1-AS1, BLOC1S3, FBN2, ENSG00000218749, AC017002.1, TIAM1, AL512598.1, COX20, DTNA, PYCR1, ZNF2, VTRNA2-1, MOSPD2, CCM2, BMS1, AC011997.1, DESI2, NEIL1, COMMD6,
ORC2, ATG101, GFI1B, ENSG00000268061, EIF3EP4, KBTBD2, SLC10A7, ZFAND2A-DT, IGHV3-30-2, ABHD14B, PHYH, HAGH, NSUN5P1, VRK3, ENSG00000226954, AC011481.1, C5orf22, CUL9, XAB2, ZNF334, CSTF2T, AL078587.1, ZNF799, GOT2, ARHGEF10,
SCAP, ENSG00000255585, C19orf47, AC009686.1, KRT18P59, SEMA3B, AL133481.1, RSPH4A, NSUN3, ING4, HAPLN1, WNT9A, AHI1-DT, SWI5, TTC7B-AS1, NMU, SKP2, ZCCHC10, ZNF682, ABCA17P, ZC3H11A, SLC35A5, GLIPR1L2, ENSG00000236347, AC013727.1,
SNX11, ZNF24, ENSG00000236285, ENSG00000233396, ENSG00000267265, RIC8A, SAMD4B, HBP1, ENSG00000233246, AC023310.4, YIPF4, PIAS2, FBXO16, ZNF483, TNS1, GOLPH3, PAX5, AC020743.1, ADPGK, GABPB2, ITPRIPL2, POLR3F, WASF1, Z97653.1, TPST1,
SIGIRR, PML, WARS1, RNF150, IGFBP2, TUSC3, CHCHD6, ETHE1, KAT14, PXN, ZNF737, AC073050.1, ST7-OT4, KIF13A, ABCA7, PSAP, PSMB6, NSD1, ENSG00000264545, ZCRB1, PUM2, SMG7-AS1, ENSG00000253688, ENSG00000267001, ETV5,
EML3, WDR41, ZNF597, AP4E1, RNU6-169P, PIGU, ENSG00000271335, CTNNA1-AS1, FKBP3, ENSG00000216519, MYL11, AMDHD1, Z82244.2, LIN52, RASA3, MBD3L1, EDF1, SYT9, MAP3K7, SNHG8, MAPK14, SNF8, BX284668.6, TLCD3B, AP002433.1,
ENSG00000282306, RBM33, UBA6-DT, TSPAN4, CTBP1-DT, MGAT2, HIC1, CLTC, SERPINI1, GTF2H4, AC131009.2, ENSG00000275372, SRGAP1, LOC105373888, AP1B1P1, ZNF510, ENSG00000237027, MTRES1P2, CDK14, LINC02002, PRCP, SALL2, TSC1, DRC3, GNAQ,
NELFE, CAGE1, RPL7AP25, ADARB2-AS1, PLAAT5, LHX1, FKBPL, NOXO1, SLC6A7, MYBBP1A, SETBP1-DT, FAT3, ORMDL3, AREL1, HPS1, ENSG00000267426, IKBKG, ARHGAP22, DDB1, LINC02345, TREML1, TYK2, HDDC2, ENSG00000280132, AP003680.1,
HDAC11, AL596094.1, SUV39H2, ENSG00000272933, SELENOV, MTX3, ENSG00000198454, DHCR24, SESTD1, GFM1, ZNF134, TSACC, KLHL21, RPL7AP58, IVNS1ABP, ENSG00000278958, GRN, ENSG00000237317, ENSG00000251440, FUS, AP001437.1, PLPP5, SERINC4, EGLN3, SRRM3,
OLFML2B, ATP2B1-AS1, ZBED5, LIF-AS2, ENSG00000228626, ARMC8, ENSG00000248854, SLC39A11, RCAN1, TCEA2, ZC3H7A, FMN1, AL079343.1, DLX2-DT, MIR1915, LOC115308161, RRP15, ATF7IP, ANXA4, QRFPR, LPGAT1, AARSD1, FRAS1, SYS1, ENSG00000256500,
PDZD2, ENSG00000268163, PTPN4, P4HA1, HSPBAP1, Z93930.2, MRPL47, NOP56, AMZ2P1, FOSL2, SEC61A1, COPRS, MSANTD2-AS1, SMYD5, YWHAZ, MAP7D3, RTKN2, TAF1A-AS1, RABL6, VPS33B, EI24, NME4, GNA11, ABTB1, NCBP1,
EPB41L4A-DT, ENSG00000168852, TSNAX-DT, TCTN2, C10orf88, ENSG00000269019, KIF23-AS1, UNG, NAF1, TSPY26P, CGA, IFT38, AL358473.1, BLCAP, ENSG00000228175, AKT3, TTC3, ENSG00000250231, EFNA4-EFNA3, ACTN1-DT, LOC105370947, ENSG00000254286, SWSAP1, HPCAL1, CCDC179,
RAD17, AP000936.1, ENSG00000229931, SAT1-DT, UBR5, LOC100419654, FOXA2, ENSG00000227195, FBXO38, RPL32P3, PICALM, ACTR3, ANG, NRF1, AL590867.1, AMBRA1, TMEM50A, AC022960.2, AL133499.1, TEX38, TTC21A, IFT74-AS1, KLHL25, ENSG00000185607, UROD,
CARF, ZNF213-AS1, MFGE8, SPATA4, GALK2, GOLGA3, LAMB2, KIF18B, NADK2, ENSG00000265883, USP28, TMEM135, TTLL12, RF02164, SEPTIN2, ZIC1, ENSG00000267740, PSMA1, CCDC59, MIR191, NBPF1, KIF14, PDXP, ENSG00000213087, TRPC4,
TP53I3, MAMSTR, MIR548AM, DCLK2, TUBB2A, TACC1, HGFAC, FEM1B, CHORDC1, KISS1R, UBA52, LNC-LBCS, STAG3L4, CNBP, MBIP, SPATA41, RPL31P57, UTP4, ZNF557, ILRUN-AS1, TRMU, ALDH7A1, RPS6KA6, MOB1B, YBX1,
ENSG00000151327, DLGAP4-AS1, MIR6090, CCDC148, PPEF1, LPIN1, RN7SKP68, SP7, PEMT, AP3B2, MRM1, UBE2D2, SETD1B, ENSG00000283657, ASNS, FTO, HSPA9, LNX2, ENSG00000257830, ENSG00000231549, ENSG00000278144, TMED2, TOMM70, RPL18, CENPO,
ST6GALNAC6, CAMK4, REM2, RIOK1, IFT57, COA8, PPP1CB, FAM228A, PHLDA3, TMEM161B, EFNB2, GMPSP1, ZNF518A, DUX4L16, AC243547.2, ACSF3, ENSG00000260526, ENSG00000215237, RNF4, SELENOW, LPIN3, COQ8A, CMPK1, ENSG00000133808, SF1,
EPN2, GET1, MAPKAPK5, ENSG00000277460, ETFB, ENSG00000248861, ARL6, GGT7, LINC01082, YPEL5, DNAJC28, ARHGEF38, ATP5MC2, SLC9A7P1, RNF216P1, CDCA4, GUK1, CTNNA3, LOC107986822, EPHA6, TRIM52, APIP, NEAT1, RPUSD1, KIAA1671,
ABR, MIR34C, TMEM160, COPS9, ENSG00000271711, IL1R1, ENSG00000270160, NBN, PDCD5, MRPL33, GPC1, ZNF786, SLC50A1, ANKDD1A, SDHAP4, TTC39C, PHF13, MILIP, RSAD2, LMBR1L, ENSG00000215447, RAF1, RPL29, ENSG00000226964, MIR4434,
PCDH17, HTT, RNU6-160P, GHRL, NSD2, N4BP2L2, RASSF3, HTR7, BRPF3, LHFPL5, FAHD2A, ENSG00000279444, LINC01115, FKBP5, DENND3-AS1, KLHDC1, CCNB2, AL512604.3, POLR2D, TNPO2, CLK4, MSH6, TRMO, DTWD1, TTC4,
ZFP36L2, RBPMS2, LINC00351, INTS6-AS1, RHOBTB1, MORN2, AC015802.4, DENND6A, ZNF540, ENSG00000221990, HADH, DLX1, AC078852.1, DOCK9, TBKBP1, LOC102723834, RPL26L1-AS1, GRB14, YAP1, KMT2B, WBP2, STK11IP, CFAP74, ENSG00000226965, LINC01414,
ENSG00000222693, AC093864.1, WIPF1, DEAF1, MIR100HG, ZNF596, HDAC1, TRIM47, GFOD2, CHRDL2, ENSG00000167807, ABITRAM, IMP3, PCIF1, ANKFY1, TICAM2, ARMCX5, C1orf220, ZC3H15, DHX9, GARIN5A, NFKBID, SLC16A6, ALKBH1, TLK1,
TM9SF2, GALNT1, IGFBP6, UTP3, CSGALNACT2-DT, SLC24A1, PRKAB1-AS1, PLPP7, TIPRL, FGF11, LOC124903629, HS2ST1, ABCC12, ZNF674-AS1, HMGXB3, TCF7L2, ENSG00000253390, IPO9-AS1, SP4, MCPH1, PARP14, ATXN7L2, RPL31P11, ENSG00000250299, EPB41L3,
D2HGDH, NEDD1, LPGAT1-AS1, PRKCB, RBMX, RNF8, CASC9, CDK1, ENSG00000243501, CCAR1, ENSG00000260537, PHF7, LINC01569, TMEM259, F11, HMGN5, DEFB106B, AL022323.5, TMEM200B, RNVU1-27, PCNPP2, TM2D2, ZNF502, PSD, ATPSCKMT,
TAF4, ENSG00000253125, ENSG00000276229, ZBTB17, ENSG00000233109, TFB2M, MMP15, COA1, NINJ2-AS1, GNS, TMTC2, RPL13AP2, TRGV5P, MECOM, NR1H2, ENSG00000255050, SURF1, TRIM66, MORF4L1, EXOC4, PSME3IP1, LINC01843, SNORD118, ENSG00000279329, SNORA21,
NEFM, SNCAIP-AS3, EOLA1, ZBTB41, POP5, RMND1, ENSG00000235513, ENSG00000282527, AL353801.3, GUCY1B1, AC131956.2, TBC1D2, FZD10-AS1, PMP22, BPNT1, AC006148.1, MAP2K5, RNF19B, HNRNPU, DHRS11, ENSG00000219682, PTPRK, GPC1-AS1, MARCHF1, XPO5,
LINC01990, UBE2D4, TMSB15B, SRP14-DT, SRGAP2B, CD63, KIAA1191, CHST12, FBLN7, TRIM24, CISD1, PGLS, LOC390332, WWC2, GABBR1, ABCB4, ENSG00000245059, ZBBX, PAQR8, ENTREP2, DUSP14, TENT5A, ENSG00000272502, AC104564.4, AC022509.3,
SHLD2P1, COLGALT1, CRLF1, TAGLN2, TATDN1, ENSG00000214900, RBMX2, THTPA, SEC22C, ENTREP3, AC010632.1, PIRAT1, KCTD8, TSC22D1, LAMA5-AS1, PACSIN3, SLITRK1, RTTN, ENSG00000202360, NXF1, C17orf113, TCF20, SLC4A2, MEAF6, SLC1A3,
ZMYM5, HES1, PPIL3, SGCB, KRTAP19-4, PLK4, PDLIM1, RN7SKP6, CNOT2, EPB41, SEPHS1, ENSG00000277108, ENSG00000271180, ENSG00000245526, AC005609.5, MAP3K1, ANGPTL6, ABHD12, ALDH4A1, TIGD4, MAPK1IP1L, ZNF599, BCLAF3, GSTCD, ECD,
ENSG00000279628, OSBP, DHX36, ENSG00000267751, MMS19, MRPL55, CENPC, LRRC20, FAM3C, MIRLET7IHG, HEPH, RPL21P48, NPC2, DDX23, ZBTB7A, PUF60, ZNF232, ENSG00000235316, SOX1, AC010761.6, ENSG00000272057, PDZD4, NDOR1, SNRPD2, CEP72,
RPL35A, ATF1, THUMPD1, BFAR, CDC37L1, PELI1, ENSG00000261832, EXT1, QSOX1, ADAM24P, AL391262.1, SHOC2, C19orf12, AKIRIN2, USP27X, CBX4, KHDRBS1, SCN8A, ZSCAN22, FUT2, ENSG00000256646, IL2RB, ZSCAN25, MCF2, GLI2,
AL132801.1, KLHL22, TSEN15, LOC105376944, ENSG00000270516, NAT14, FLRT2, ENSG00000279586, DNAJC13, DDOST, MLF2, RAD51B, CEP170B, DGKZ, PDZD8, TUBGCP3, CNOT6, PRDM1, TXNDC15, THAP4, MSMO1, TTLL7, ENSG00000272994, LTBP1, UBE2Q2,
SERINC3, RFPL3S, FARSB, TRAF3IP2, CDC6, CCDC121, FEM1A, GABARAP, ENY2, ENSG00000162840, MCM9, ENSG00000271857, FZD9, PPFIA1, SRGAP3, LOC105372253, AMZ1, PTCHD4, MRPL19, SLC2A10, AP003068.1, ENSG00000249056, MRPS18C, ENSG00000264345, NUDCD3,
ZMYM3, PDE9A, RUVBL1, ENSG00000255326, MIR4477B, SLX4IP, AC092119.3, C19orf48P, TXNDC9, ENSG00000224418, RN7SL398P, CSE1L, RPS6KC1, DDX51, MAP4K1, AC112236.2, NAA50P2, RASGRF1, DBT, ZNF420, SLC35D2, SH3PXD2A, ALG11, HDAC3, POLG-DT,
MIR3143, SOAT1, PPP1R12A, MAD1L1, ZNF506, ENSG00000233328, UBE2Z, TMEM11, DCTN5, ARHGEF17-AS1, RAB3A, RNU6-784P, JRK, HINT1, ITIH4, WASL, HINT3, PURG, PROX1-AS1, ENSG00000254262, TRAPPC6A, FBXO33, MFN1, HSP90AA1, SNHG10,
HIST1H3C, NIPAL2, TERF1, CDK3, SLEAR, TIMMDC1, OTULINL, TRIML2, SPATA2, COL1A1, ACOT13, NQO1-DT, TNFAIP8, SLC25A48, CBX3, COQ3, ATF6-DT, ARPC4, C1orf56, SLC15A4, ZNF446, ENSG00000273179, RADIL, ENSG00000224157, MED18,
AADAT, CCT6P1, TRIM46, FAR1, TMSB4X, ENSG00000241353, SPESP1, DCXR-DT, AL450306.1, SACK1C, PKNOX2-DT, LYPLA1, TMEM131, AC091614.1, SLC22A4, PTK2, TRARG1, ENSG00000279708, KLHDC8B, NRBP2, RPL32, NDUFA5, RNA5SP528, ENSG00000275559, STX18,
SNHG4, LOC124907725, CDC14B, CDK5RAP1, NPAT, ENSG00000228624, POLN, CRPPA-AS1, ZNF764, MDP1, MIR5191, OSBPL3, ATF5, AL121761.1, ENSG00000271119, NAA30, TRAF5, RTEL1, TEX9, IL12A, C4orf36, GDF6, DHX33, DDX5, ZNF141,
EOLA2-DT, SH2B2, SLMAP, FOXN4, RGL2, ZGPAT, JPX, WDR11-DT, HNRNPLL, PEDS1, ASAP1, GTF2IRD1P1, TMEM254, TRMT10C, ENSG00000270781, SOX1-OT, EIF3B, AC104260.1, L3MBTL3, UPF1, KHDRBS2, ENSG00000260806, MIR3137, LIMCH1, LRRC47,
AP000282.1, MNAT1, ENSG00000262481, TMEM107, INTS5, BCL2L13, SNHG33, NCBP2AS2, ENSG00000181222, MFSD12, TEX264, ENSG00000225978, ABHD11, PDZRN3, TRMT10A, LINC01446, PPM1A, CNOT7, ASB5, IGF2-AS, ZNF81, AF131216.4, TAF12, FGF14-IT1, ATG4B,
B9D2, FAR2-AS1, AP001107.5, TST, AC069148.1, PSMG3, IBA57, SUPT4H1, LINC00667, BAG5, TLN1, PCGF2, TRAK2, SFT2D2, ENSG00000251131, ENSG00000253225, SLC29A1, CPM, AGPAT1, HYAL3, FAM47E, PTPRA, SYT1, H2AC25, ITPR1-DT,
ENSG00000250857, SELENOF, MSL3, MCEE, PLK2, NFE2L1-DT, NMRK2, ELN, SVBP, APPL1, PELP1, ARL8BP1, PIDD1, PLAT, TMEM79, DYRK2, GTF2H3, ODC1, EPHX2, ENSG00000124224, CUL4A, TTC39A, HAPLN2, RELT, DCPH1,
IQCH, RPF2, RBM48, ING2-DT, CLDND1, RECQL4, LINC01664, AL121760.1, BMS1P4-AGAP5, SERTAD1, COPS8-DT, AC064836.3, AIG1P1, AC073508.3, SMAP2, CTDP1-DT, NAGA, RALGPS2, LINC01551, FTSJ1, MAP4K4, ZBTB37, ENSG00000244619, ZNRF2, CEP97,
HMBOX1, FBXL14, CD300LG, MIR3199-2, ABCA9, SLC25A12, FNDC11, TMC6, LINC00886, SSR4, AC012291.2, FRYL, ENSG00000279243, TP53TG1, DNM1, GRIN3A, SMPD4BP, RNVU1-6, RIIAD1, AC084809.1, CMC1, TMEM205, TMEM63A, NR2F2-AS1, NOTCH1,
SOD2, RPL6P12, OTUD4, MFN2, MIR570, NCOA2, C11orf24, TREX1, ENSG00000278026, PEX6, CDC20B, COXFA4, ATP6V0D1, GNG5, CEACAM16, TRIM41, PKDREJ, SPSB1, CFAP96, PCSK4, STT3A, RACGAP1, ENSG00000269590, ENSG00000259433, MRPL51,
CA12, PLEKHO2, AC068580.1, SOX2-OT, AHCTF1, ZNF585A, DBI, MED17, DDX11-AS1, ARFIP1, SLC37A2, CNPY4, CYGB, H3C5P, EMILIN2, MRPS9, AL136131.2, LINC01431, AC133550.3, SMARCAD1-DT, TANGO6, RFX2, ENSG00000271187, MAL2, MYL5,
LOC105379388, CEBPA-DT, HSPB1, NLE1, REEP6, GTF2H2C, ADAMTS17, MSANTD4, SKI, DDX42, AP2B1, AC245100.6, ING5, PCLO, CCDC14, CADPS2, ENSG00000264668, NIT1, ENSG00000250938, ZNF785, KIF13B, AK3P3, APOLTP, PIERCE2, F12,
RPS5, ENSG00000237846, ACOT12, ENSG00000272894, RTEL1-TNFRSF6B, SMIM1, ODAD1, KLKB1, SNTB1, LINC00574, NPHP4, AKAP1, SRSF6, CCDC169, CNOT6L, RUMY4, LINC00662, UBR1, AL450992.1, PRKCE, ANKRD13D, EBF1, ADCK1, ENSG00000200198, GMNN,
LOC101929657, INAVA, DUX4L18, TEX2, AL161669.3, CRLS1, RFXANK, ETV4, METRNL, AC015813.1, FAF1, ENSG00000177261, KLHL2, IFT56, PER1, COL4A4, ENSG00000272921, NREP, ENSG00000228709, SETBP1, ZNF44, PKNOX1, ZNF724, FUZ, H3C11,
NPEPPS, PKP2, FIBIN, SMC4, SNAPC5, TXNL4B, FHAD1, BBIP1, ROCK2, PRIM1, SLC35F3, KCTD21, PNPLA8, DRAM2, DHFR, FAM162A, HEXIM2, MYL12-AS1, HGD, MTG1, TBC1D13, MRPL28, ENSG00000228323, AC136475.4, STIM2-AS1,
SPATS2, IARS2, MYH9, TULP3, CALM3, AC131235.3, NHS, AC005332.1, MVK, GSPT2, MTMR9, GAS2, ROBO4, SPSB3, DAXX, LOC105377134, PPP1R9B, BCL7C, CFAP100, IMP4, NMT1, LOC101927687, PXT1, PRMT3, ZNF639,
ZBTB35, MOBP, MTND4P18, AC022535.1, ZNF25-DT, RNF31, PTPRO, UFSP2, MRPL24, ZNF853, AC114501.3, AL359382.1, RPL13AP21, MIR221, ZNF674, STX5, ENSG00000283332, DCP1B, SCMH1-DT, GZF1, CCDC66, DVL2, AP000766.1, DTNBP1, MCM8-AS1,
ETFDH, BCDIN3D-AS1, UQCRB-AS1, MRPL34, EARS2, INTS2, MCTP1, IRAK4, DPH1, LMAN2, ENSG00000234548, MAZ, AASDHPPT, NUFIP1, PKN2, MAN1C1, ENSG00000259300, IRAK1, UBE2G2, VPS13A, ZNF721, PARD6B, AL121906.1, RNASEK, CUEDC1,
VDAC2, BFSP1, ATP5MC3, ACTN1, AC007663.4, FAT1, VCL, ARPC5, STK16, ENSG00000225216, ENSG00000269800, WDFY2, SNX12, ZNF132, NDUFA6, RABEP1, AP5S1, TMCO1, KIF5B, RNF6, ZFP2, SDHAP3, GPS2, CLUHP3, ENSG00000251526,
SRSF1, TMEM131L, MYB, MRFAP1, KDM5A, TAF1D, ENSG00000258995, LOC124904137, PPIH, NCKAP1L, ENSG00000226693, LETMD1, TMBIM1, MSH3, SLC6A15, KANSL1-AS1, ZNF770, PDF, EMC3, PCDHA4, RPTOR, SPECC1L-ADORA2A, ENOPH1, RMP24, BORCS5,
CMC2, MGRN1, TMEM170A, ART5, COL4A5, VAT1, RBL2, HECTD3, SPHK2, SNX17, SYNJ2BP-COX16, PCP4, RLIG1, ANTKMT, KRABD4, IFT43, PCGF3, PCMT1, TANC1, ZBTB45, CNTNAP2, CEP63, PARG, AL138995.1, ENSG00000280186,
AP3D1, GBA2, TULP4, ENSG00000280129, ENSG00000281955, ENSG00000237021, AFTPH, GAA, GPR108, PCDHA12, TMEM53, LOC124900505, NUP210, IKBKB, ENSG00000260851, NME8, ENSG00000225746, NRBP1, TRIB3, RAD23A, AC103853.2, DNAAF1, FTL, AGGF1P8, ENSG00000279602,
CZIB, IRF2-DT, MEX3A, SETD1A, BTBD2, TDP2, ENSG00000251363, FCHO2, RIF1, PCDHB14, AC011468.5, ENOSF1, N4BP2, RPL29P34, MON1A, TFB1M, DPYS, DNER, MIR548AW, MT-TS1, ZNF484, ENSG00000225511, FARSA, RBM34, ENSG00000256100,
CDT1, PCDH10, ENTPD4, DAB2, RS1, SOS2, CPEB4, CEP192, MN1, AC025437.4, MIR34B, ARHGAP25, HNRNPD, RPL21P122, ENSG00000247699, CTNND2, ENSG00000259709, RPL21P109, SPATA9, GYPC, FMR1, AHSA1, DCAF16, AC092295.1, STIL,
PEX14, TMT1A, CCSER2, SOCS3-DT, UNC119B, RNY4, CKLF-CMTM1, RGPD8, HMG20A, USP41P, SPMIP4, DCTN6, TAF5L, ATP6V1G2-DDX39B, RNF157, BX255925.1, CDC42EP5, GOLGA6L6, KIAA2012-AS1, ZNF264, POLA2, CDKL1, AKR1D1, THOC1, MIR4504,
TAAR2, RAB11FIP2, THRA, AC019133.1, AC005523.1, DROSHA, IGHMBP2, EIF5B, RBM20, GON7, CDCA7, G6PC3, USP49, ALDH3A1, TUB, ZFP36, KEAP1, TSPAN17, CXADR, AC019254.2, KDM5B, ENSG00000224786, GRIA2, ACAD10, SAAL1,
DYNC1LI1, CXCL3, LOC400026, CTDSP1, AP000821.1, GRIK4, AC136475.7, FECH, WDFY3, ENSG00000260000, ZNF681, ADAMTSL4, PPP1R11, DENND4A, HMGN1, FREM2, ZCCHC7, ZNF205, SATB2, REXO5, ZNF652-AS1, AC009163.7, RN7SL575P, AXIN1, PER2

Factor: CHD8 (chromodomain helicase DNA binding protein 8)
